Saddle nose
Homo sapiens, DisGeNET, all sources

UMLS: C0264169
Class: Finding

Score 0.1 to 0.3 (10):
- FOXC1 (forkhead box C1)
- IGF1 (insulin like growth factor 1)
- NFKBIA (NFKB inhibitor alpha)
- RECQL4 (RecQ like helicase 4)
- ZEB2 (zinc finger E-box binding homeobox 2)
- EBP (EBP cholestenol delta-isomerase)
- FBXL4 (F-box and leucine rich repeat protein 4)
- SOST (sclerostin)
- SHANK3 (SH3 and multiple ankyrin repeat domains 3)
- KDF1 (keratinocyte differentiation factor 1)
